iModulon: uncharacterized-3 iModulon
Species: Escherichia coli K-12 MG1655
Database: iModulonDB, dataset precise278
Function: Unknown Function
Category: Uncharacterized
Method: independent component analysis of an RNA expression compendium
Expression variance explained: 0.15%

Member genes:
- lpxP (b2378): palmitoleoyl acyltransferase [Cell wall/membrane/envelope biogenesis]
- cspA (b3556): cold shock protein CspA [Transcription]
